GO term: viral genome replication
Species: Mus musculus
Database: Gene Ontology annotations
Description: Any process involved directly in viral genome replication, including viral nucleotide metabolism.
Identifier: GO:0019079
Parent terms: is a viral process; part of viral life cycle
Child terms with annotated genes: viral RNA genome replication (7)
Aspect: biological process
Evidence codes: IEA electronic annotation; IMP mutant phenotype; ISO sequence orthology; ISS sequence or structural similarity

Genes annotated directly (6):
- Kpna6 (karyopherin subunit alpha 6): acts upstream of or within, IMP PMID:28189564
- Vcp (valosin containing protein): involved in, IEA; ISO
- Ift80 (intraflagellar transport 80): acts upstream of or within, IMP (occurs in lung; occurs in turbinate bone) PMID:34871331
- Gas6 (growth arrest specific 6): involved in, ISS; IEA; ISO
- Slc38a8 (solute carrier family 38, member 8): acts upstream of or within, IMP PMID:36735752
- Grk2 (G protein-coupled receptor kinase 2): involved in, IEA; ISO

Further genes annotated to more specific terms (7):
Atg16l1, Atg16l2, Atg5, Atg7, Pcbp1, Pcbp2, Smarcb1
